# glucuronosyl-N-acetylgalactosaminyl-proteoglycan 4-beta-N-acetylgalactosaminyltransferase activity (GO:0047238)

Organism: Mus musculus
Source: miEAA, GO Annotations indirect mature

microRNAs (9):
- mmu-miR-297a-5p
- mmu-miR-335-3p
- mmu-miR-338-5p
- mmu-miR-340-5p
- mmu-miR-362-5p
- mmu-miR-374b-5p
- mmu-miR-466m-3p
- mmu-miR-466o-3p
- mmu-miR-590-3p
